nephron tubule epithelial cell differentiation
Sus scrofa, Gene Ontology annotations

The process in which relatively unspecialized cells acquire specialized structural and/or functional features that characterize the cells of the nephron tubule as it progresses from its formation to the mature state.

Identifier: GO:0072160
Parent terms: is a epithelial cell differentiation involved in kidney development; part of nephron tubule development
Aspect: biological process
Evidence codes: ISS sequence or structural similarity

Genes annotated directly (1):
- MEF2C (myocyte enhancer factor 2C): involved in, ISS
